microRNA set: regulation of lymphocyte activation
Species: Mus musculus
Database: miEAA, miRPathDB GO Biological process mature

microRNAs (6):
mmu-miR-1843a-3p, mmu-miR-1960, mmu-miR-3078-5p, mmu-miR-344-3p, mmu-miR-344c-3p, mmu-miR-378a-3p
